AKR1A1 (Homo sapiens): relations recorded in MSigDB transcription factor motif sets

AKR1A1 has its expression controlled by FOXO4; MYB; SRY; STAT5A.